Organism: Rattus norvegicus
Source: Rat Genome Database disease ontology annotations
Evidence codes: ISO sequence orthology

Genes annotated directly (1):
- Tmie (transmembrane inner ear): ISO from CTD; ISO from OMIM; ISO from ClinVar PMID:12145746; 1 more

Disease: autosomal recessive nonsyndromic deafness 6
An autosomal recessive nonsyndromic deafness that is characterized by prelingual onset with severe to profound, stable hearing loss and has material basis in mutation in the TMIE gene on chromosome 3p21.
Identifier: DOID:0110512
Synonyms: autosomal recessive deafness 6; AUTOSOMAL RECESSIVE NONSYNDROMIC HEARING LOSS 6; DFNB6; neurosensory nonsyndromic recessive deafness 6; NSRD6; TMIE-RELATED CONDITION
Parent terms: is a autosomal recessive nonsyndromic deafness
